Organism: Homo sapiens
Source: miEAA, miRTarBase mature

microRNAs (37):
- hsa-miR-16-5p
- hsa-miR-6838-3p
- hsa-miR-29b-1-5p
- hsa-miR-4524a-5p
- hsa-miR-6838-5p
- hsa-miR-4731-5p
- hsa-miR-4482-5p
- hsa-miR-1295b-5p
- hsa-miR-4506
- hsa-miR-593-3p
- hsa-miR-424-5p
- hsa-miR-5089-5p
- hsa-miR-1229-5p
- hsa-miR-3121-5p
- hsa-miR-5589-5p
- hsa-miR-105-5p
- hsa-miR-15b-5p
- hsa-miR-103a-3p
- hsa-miR-4711-3p
- hsa-miR-224-3p
- hsa-miR-1225-5p
- hsa-miR-1912-3p
- hsa-miR-195-5p
- hsa-miR-6818-3p
- hsa-miR-15a-5p
- hsa-miR-4540
- hsa-miR-522-3p
- hsa-miR-107
- hsa-miR-646
- hsa-miR-5681b
- hsa-miR-7853-5p
- hsa-miR-503-3p
- hsa-miR-6895-3p
- hsa-miR-4524b-5p
- hsa-miR-497-5p
- hsa-miR-3130-5p
- hsa-miR-503-5p

microRNA set: ODF2L
